# gene expression

Organism: Homo sapiens
Source: Harmonizome dataset GO Biological Process Annotations 2015
Set type: biological process

The process in which a gene's sequence is converted into a mature gene product or products (proteins or RNA). This includes the production of an RNA transcript as well as any processing to produce a mature RNA product or an mRNA (for protein-coding genes) and the translation of that mRNA into protein. Some protein processing events may be included when they are required to form an active form of a product from an inactive precursor form. (Gene Ontology, GO_0010467)

Genes (756):
A1CF, AAAS, AARS1, AARS2, ADAR, ADARB1, AEBP2, AGO1, AGO2, AGO3, AGO4, AIMP1, AIMP2, AKT1, ALYREF, ANP32A, APOBEC1, AR, ARID4B, ASZ1, BAZ2A, BCAS2, BDP1, BRF1, BRF2,
CARS1, CARS2, CASC3, CAVIN1, CCAR1, CCN2, CCNC, CCNH, CCNT1, CCNT2, CD2BP2, CDC40, CDC5L, CDK7, CDK8, CDK9, CDKN2B, CLNS1A, CLP1, CNOT1, CNOT10, CNOT11, CNOT12, CNOT2, CNOT3,
CNOT4, CNOT6, CNOT6L, CNOT7, CNOT8, CNOT9, CPSF1, CPSF2, CPSF3, CPSF7, CRCP, CREBBP, CSTF1, CSTF2, CSTF3, CTDP1, CTNNBL1, CWC15, DARS1, DARS2, DCP1A, DCP1B, DCP2, DCPS, DDOST,
DDX20, DDX23, DDX4, DDX6, DGCR8, DHX38, DHX9, DICER1, DIS3, DNAJC8, DNMT1, DNMT3A, DNMT3B, DNMT3L, DROSHA, E2F4, E2F5, EARS2, EDA, EDC3, EDC4, EED, EEF1A1, EEF1B2, EEF1D,
EEF1E1, EEF1G, EEF2, EFTUD2, EIF1AX, EIF2B1, EIF2B2, EIF2B3, EIF2B4, EIF2B5, EIF2S1, EIF2S2, EIF2S3, EIF3A, EIF3B, EIF3C, EIF3D, EIF3E, EIF3F, EIF3G, EIF3H, EIF3I, EIF3J, EIF3K, EIF4A1,
EIF4A2, EIF4A3, EIF4B, EIF4E, EIF4EBP1, EIF4G1, EIF4H, EIF5, EIF5B, ELAVL1, ELL, ELOA, ELOB, ELOC, EPRS1, ERCC2, ERCC3, ESR1, ESR2, ESRRA, ESRRB, ESRRG, ETF1, EXOSC1, EXOSC2,
EXOSC3, EXOSC4, EXOSC5, EXOSC6, EXOSC7, EXOSC8, EXOSC9, EZH2, FARS2, FARSA, FARSB, FAS, FUS, GARS1, GEMIN2, GEMIN4, GEMIN5, GEMIN6, GEMIN7, GOLPH3, GSPT2, GTF2A1, GTF2A2, GTF2B, GTF2E1,
GTF2E2, GTF2F1, GTF2F2, GTF2H1, GTF2H3, GTF2H4, GTF3A, GTF3C1, GTF3C2, GTF3C3, GTF3C4, GTF3C5, HARS1, HARS2, HDAC1, HDAC2, HENMT1, HNF4A, HNF4G, HNRNPA0, HNRNPA1, HNRNPA2B1, HNRNPA3, HNRNPC, HNRNPD,
HNRNPF, HNRNPH1, HNRNPH2, HNRNPK, HNRNPL, HNRNPM, HNRNPR, HNRNPU, HNRNPUL1, HSPA8, HSPB1, IARS1, IARS2, IGF2BP1, IGF2BP2, IGF2BP3, IPO8, JARID2, JUNB, KARS1, KAT2B, KHSRP, LARS1, LARS2, LAT,
LSM1, LSM10, LSM11, LSM2, LSM3, LSM4, LSM5, LSM6, LSM7, LTB, MAEL, MAGOH, MAML1, MAML2, MAML3, MAPK11, MAPK14, MAPK3, MAPKAPK2, MARS1, MARS2, MBD2, MED1, MED10, MED12,
MED13, MED14, MED15, MED16, MED17, MED20, MED23, MED24, MED25, MED26, MED27, MED30, MED31, MED4, MED6, MED7, MED8, MEN1, METTL3, MNAT1, MOV10L1, MTERF1, MTF2, MYBL1, MYC,
NARS1, NARS2, NCBP1, NCBP2, NCOR1, NCOR2, NEDD4L, NELFA, NELFB, NELFCD, NELFE, NOTCH1, NOTCH2, NOTCH3, NOTCH4, NOX4, NPPA, NR0B1, NR0B2, NR1D1, NR1D2, NR1H2, NR1H3, NR1H4, NR1I2,
NR1I3, NR2C1, NR2C2, NR2C2AP, NR2E1, NR2E3, NR2F1, NR2F6, NR3C1, NR3C2, NR4A1, NR4A2, NR4A3, NR5A1, NR5A2, NR6A1, NRBF2, NRBP1, NUDT21, NUP107, NUP133, NUP153, NUP155, NUP160, NUP188,
NUP205, NUP210, NUP214, NUP35, NUP37, NUP42, NUP43, NUP50, NUP54, NUP58, NUP62, NUP85, NUP88, NUP93, NUP98, NXF1, P2RX7, PABPC1, PABPN1, PAIP1, PAN2, PAN3, PAPOLA, PARN, PARP1,
PARS2, PATL1, PCBP1, PCBP2, PCF11, PGR, PHAX, PHF1, PHF19, PHF5A, PIWIL1, PIWIL2, PIWIL4, PLD6, PLRG1, POLR1A, POLR1B, POLR1C, POLR1D, POLR1E, POLR1F, POLR1G, POLR1H, POLR2A, POLR2B,
POLR2C, POLR2D, POLR2E, POLR2F, POLR2G, POLR2H, POLR2I, POLR2J, POLR2K, POLR2L, POLR3A, POLR3B, POLR3C, POLR3D, POLR3F, POLR3G, POLR3GL, POLR3H, POLR3K, POLRMT, POM121, POU2F1, PPA1, PPA2, PPARA,
PPARD, PPARG, PPM1A, PPP2CA, PPP2R1A, PPP2R2A, PRKCA, PRKCD, PRKRA, PRMT5, PRPF19, PRPF4, PRPF6, PRPF8, PSMA1, PSMA2, PSMA3, PSMA4, PSMA5, PSMA6, PSMA7, PSMA8, PSMB1, PSMB10, PSMB11,
PSMB2, PSMB3, PSMB4, PSMB5, PSMB6, PSMB7, PSMB8, PSMB9, PSMC1, PSMC2, PSMC3, PSMC4, PSMC5, PSMC6, PSMD1, PSMD10, PSMD11, PSMD12, PSMD13, PSMD14, PSMD2, PSMD3, PSMD4, PSMD5, PSMD6,
PSMD7, PSMD8, PSMD9, PSME1, PSME2, PSME3, PSME4, PSMF1, PTBP1, QARS, RAE1, RAN, RANBP2, RARA, RARB, RARG, RARS1, RARS2, RBBP4, RBBP7, RBL1, RBM5, RBM8A, RBMX, RBPJ,
RNF111, RNGTT, RNMT, RNPS1, RORA, RORC, RPL10, RPL10A, RPL11, RPL12, RPL13, RPL13A, RPL14, RPL15, RPL18, RPL18A, RPL19, RPL21, RPL22, RPL23, RPL23A, RPL24, RPL26, RPL26L1, RPL27,
RPL27A, RPL28, RPL29, RPL3, RPL30, RPL31, RPL32, RPL34, RPL35, RPL35A, RPL36, RPL36A, RPL37, RPL37A, RPL38, RPL39, RPL3L, RPL4, RPL41, RPL5, RPL6, RPL7, RPL7A, RPL8, RPL9,
RPLP0, RPLP1, RPLP2, RPN1, RPN2, RPS10, RPS11, RPS12, RPS13, RPS14, RPS15, RPS15A, RPS16, RPS17, RPS18, RPS19, RPS2, RPS20, RPS21, RPS23, RPS24, RPS25, RPS27, RPS27A, RPS28,
RPS29, RPS3, RPS3A, RPS4X, RPS4Y1, RPS5, RPS6, RPS7, RPS8, RPS9, RPSA, RRN3, RRP8, RUNX2, RXRA, RXRB, RXRG, SAP130, SAP18, SAP30, SAP30BP, SAP30L, SARS1, SARS2, SEC11A,
SEC11C, SEC61B, SEC61G, SEH1L, SERPINE1, SET, SF3A1, SF3A2, SF3A3, SF3B1, SF3B2, SF3B3, SF3B4, SF3B5, SF3B6, SIN3A, SIRT1, SKI, SKIL, SLBP, SMAD2, SMAD3, SMAD4, SMAD7, SMARCA5,
SMC1A, SMG1, SMG5, SMG6, SMG7, SMG8, SMG9, SMURF2, SNAPC1, SNAPC2, SNAPC3, SNAPC4, SNAPC5, SNRNP200, SNRNP40, SNRNP70, SNRPA, SNRPA1, SNRPB, SNRPB2, SNRPD1, SNRPD2, SNRPD3, SNRPE, SNRPF,
SNRPG, SNU13, SNUPN, SNW1, SP1, SPCS1, SPCS2, SPCS3, SRP14, SRP19, SRP54, SRP68, SRP72, SRP9, SRPRA, SRPRB, SRRM1, SRSF1, SRSF11, SRSF2, SRSF3, SRSF4, SRSF5, SRSF6, SRSF7,
SRSF9, SSR1, SSR2, SSR3, SSR4, SSRP1, SUDS3, SUGP1, SUPT16H, SUPT4H1, SUPT5H, SUV39H1, SUZ12, TAF1, TAF10, TAF11, TAF12, TAF13, TAF1A, TAF1B, TAF1C, TAF1D, TAF1L, TAF2, TAF3,
TAF4, TAF4B, TAF5, TAF6, TAF9, TAF9B, TARBP2, TARS1, TARS2, TBP, TBX5, TCEA1, TDG, TDRD1, TDRD12, TDRD6, TDRD9, TDRKH, TEAD1, TEAD2, TEAD3, TEAD4, TET1, TET2, TET3,
TFAM, TFB2M, TFDP1, TFDP2, TGIF1, TGS1, THRA, THRB, TNFSF13, TNPO1, TNRC6A, TNRC6B, TNRC6C, TPR, TRAM1, TRIM28, TRIM33, TSN, TSNAX, TTF1, TXNL4A, U2AF2, UBA52, UBB, UBC,
UBE2D1, UBE2D3, UBTF, UHRF1, UPF1, UPF2, UPF3A, UPF3B, USP9X, VARS1, VARS2, VDR, WARS1, WARS2, WDR77, WWTR1, XPO1, XPO5, XRN1, YAP1, YARS1, YARS2, YBX1, YWHAB, YWHAZ,
ZBTB25, ZFP36, ZFP36L1, ZNF143, ZNF45, ZNF473

Link: http://amigo.geneontology.org/amigo/term/GO:0010467
